Organism: Homo sapiens
Source: Orphanet rare diseases and associated genes

Associated genes (1):
- SERPINA1 (serpin family A member 1): disease-causing germline mutation(s), PMID:20301692

Disease: Alpha-1-antitrypsin deficiency
A rare hereditary, metabolic disease characterized by serum levels of alpha-1-antitrypsin (AAT) that are well below the normal range. In the most severe form, the disease can clinically manifest with chronic liver disorders (cirrhosis, fibrosis), respiratory disorders (emphysema, bronchiectasis), and rarely panniculitis or vasculitis.
Identifier: ORPHA:60
Parent terms: is a Other metabolic disease; is a Nephropathy secondary to a storage or other metabolic disease; is a Rare metabolic liver disease; is a Rare genetic respiratory disease; is a Serpinopathy with toxic serpin polymerization; is a Rare pulmonary disease; is a Rare disorder potentially indicated for liver transplant
